# increased lung adenoma incidence

Organism: Mus musculus (genes given as human orthologs)
Source: Harmonizome dataset MPO Gene-Phenotype Associations
Set type: phenotype
Association: gene-phenotype associations from phenotyping studies of knockout mice
Measurement: association by various assays depending on phenotype

greater than the expected number of a benign epithelial neoplasm with a glandular organization arising in the lung, occurring in a specific population in a given time period (Mammalian Phenotype Ontology, MP_0002048)

Genes (27):
- RASSF1 (Ras association domain family member 1)
- TSC2 (TSC complex subunit 2)
- XPA (XPA, DNA damage recognition and repair factor)
- NKX2-8 (NK2 homeobox 8)
- DCLRE1A (DNA cross-link repair 1A)
- USP44 (ubiquitin specific peptidase 44)
- DNAI7 (dynein axonemal intermediate chain 7)
- KRAS (KRas proto-oncogene, GTPase)
- NUDT1 (nudix hydrolase 1)
- BECN1 (beclin 1)
- FEN1 (flap structure-specific endonuclease 1)
- BRAF (B-Raf proto-oncogene, serine/threonine kinase)
- TP63 (tumor protein p63)
- TP53 (tumor protein p53)
- XPC (XPC complex subunit, DNA damage recognition and repair factor)
- GPRC5A (G protein-coupled receptor class C group 5 member A)
- SMAD9 (SMAD family member 9)
- LZTS1 (leucine zipper tumor suppressor 1)
- TP73 (tumor protein p73)
- OGG1 (8-oxoguanine DNA glycosylase)
- TPX2 (TPX2 microtubule nucleation factor)
- SSBP2 (single stranded DNA binding protein 2)
- F3 (coagulation factor III, tissue factor)
- CDKN2C (cyclin dependent kinase inhibitor 2C)
- TNK1 (tyrosine kinase non receptor 1)
- PPP2R1A (protein phosphatase 2 scaffold subunit Aalpha)
- BTG3 (BTG anti-proliferation factor 3)

Link: http://www.informatics.jax.org/searches/Phat.cgi?id=MP:0002048
